# PRKD3 (protein kinase D3)

Organism: Homo sapiens
Source: KEA3, HIPPIE library
Content: binding partners from HIPPIE

Interacting proteins (15):
- BCL6 (BCL6 transcription repressor)
- DLAT (dihydrolipoamide S-acetyltransferase)
- GSK3A (glycogen synthase kinase 3 alpha)
- HDAC5 (histone deacetylase 5)
- IKBKG (inhibitor of nuclear factor kappa B kinase regulatory subunit gamma)
- KPNB1 (karyopherin subunit beta 1)
- MYH3 (myosin heavy chain 3)
- NUDT3 (nudix hydrolase 3)
- PKM (pyruvate kinase M1/2)
- PRKD2 (protein kinase D2)
- RAE1 (ribonucleic acid export 1)
- SKA2 (spindle and kinetochore associated complex subunit 2)
- TAF1 (TATA-box binding protein associated factor 1)
- TRIM25 (tripartite motif containing 25)
- VAMP2 (vesicle associated membrane protein 2)
